Organism: Candida albicans SC5314
Source: Candida Genome Database phenotype annotations

Genes whose perturbation gives this phenotype (1):
- MNN4 (Mnn4p): null, homozygous diploid, classical genetics PMID:39088584

Phenotype: resistance to chemicals: decreased (Helja mannose-binding lectin)
Parent terms: is a resistance to chemicals: decreased
